Kcnj10
Mus musculus, miEAA, miRTarBase mature

microRNAs (20):
mmu-let-7b-5p mmu-miR-1195 mmu-miR-1199-5p mmu-miR-149-5p mmu-miR-15a-5p mmu-miR-181a-5p mmu-miR-185-5p mmu-miR-1896 mmu-miR-1931 mmu-miR-1943-5p mmu-miR-1955-3p mmu-miR-19b-3p mmu-miR-223-3p mmu-miR-3089-5p mmu-miR-3473a mmu-miR-376c-3p mmu-miR-425-5p mmu-miR-679-3p mmu-miR-804 mmu-miR-882
